Organism: Homo sapiens
Source: Enrichr library Elsevier Pathway Collection
Set type: genes taking part in a curated pathway
Resource: http://www.transgene.ru/disease-pathways/

Genes (50):
- AKT1 (AKT serine/threonine kinase 1)
- APC (APC regulator of Wnt signaling pathway)
- ARID1A (AT-rich interaction domain 1A)
- ATM (ATM serine/threonine kinase)
- BAX (BCL2 associated X, apoptosis regulator)
- BCL2 (BCL2 apoptosis regulator)
- BCL2L1 (BCL2 like 1)
- CCNE1 (cyclin E1)
- CDH1 (cadherin 1)
- CDH3 (cadherin 3)
- CDK4 (cyclin dependent kinase 4)
- CDK6 (cyclin dependent kinase 6)
- CDKN2A (cyclin dependent kinase inhibitor 2A)
- CLDN3 (claudin 3)
- CLDN4 (claudin 4)
- CTNNB1 (catenin beta 1)
- CYP19A1 (cytochrome P450 family 19 subfamily A member 1)
- EGF (epidermal growth factor)
- EPCAM (epithelial cell adhesion molecule)
- ESR1 (estrogen receptor 1)
- FGFR2 (fibroblast growth factor receptor 2)
- FLT1 (fms related receptor tyrosine kinase 1)
- FLT4 (fms related receptor tyrosine kinase 4)
- FZD5 (frizzled class receptor 5)
- HIF1A (hypoxia inducible factor 1 subunit alpha)
- IGF1 (insulin like growth factor 1)
- IGF1R (insulin like growth factor 1 receptor)
- IGF2 (insulin like growth factor 2)
- INS (insulin)
- KDR (kinase insert domain receptor)
- KRAS (KRas proto-oncogene, GTPase)
- L1CAM (L1 cell adhesion molecule)
- MAP2K4 (mitogen-activated protein kinase kinase 4)
- MAPK3 (mitogen-activated protein kinase 3)
- MLH1 (mutL homolog 1)
- MSH2 (mutS homolog 2)
- MSH6 (mutS homolog 6)
- MYC (MYC proto-oncogene, bHLH transcription factor)
- PARP1 (poly(ADP-ribose) polymerase 1)
- PGR (progesterone receptor)
- PIK3CA (phosphatidylinositol-4,5-bisphosphate 3-kinase catalytic subunit alpha)
- PTEN (phosphatase and tensin homolog)
- RUNX1 (RUNX family transcription factor 1)
- TGFA (transforming growth factor alpha)
- TOP2A (DNA topoisomerase II alpha)
- TP53 (tumor protein p53)
- TYMS (thymidylate synthetase)
- VEGFA (vascular endothelial growth factor A)
- WNT10B (Wnt family member 10B)
- WNT7A (Wnt family member 7A)

Gene set: Proteins Involved in Endometrial Cancer
